kay (kayak)
Drosophila melanogaster, GTRD 18.06

Method: at least one ChIP-seq meta-cluster of the factor in the promoter, -1000 to +100 bp from the transcription start site

Bound genes (44):
- DnaJ-H (DnaJ homolog)
- Caper (caper)
- Sirt1 (Sirtuin 1)
- FBgn0037636
- tRNA:Ser-TGA-1-1 (transfer RNA:Serine-TGA 1-1)
- CG10949 (uncharacterized protein)
- snoRNA:Psi18S-525c (ncRNA)
- CG10948 (uncharacterized protein)
- Rab30 (Rab30)
- kuz (kuzbanian)
- Rac2 (Rac2)
- CG14907 (uncharacterized protein)
- Ist1 (Ist1)
- snoRNA:Psi18S-640a (ncRNA)
- Cyp6u1 (Cytochrome P450 6u1)
- tRNA:Ser-TGA-2-1 (transfer RNA:Serine-TGA 2-1)
- Polr1D (RNA polymerase I and III subunit D)
- CG6178 (uncharacterized protein)
- p38a (p38a MAP kinase)
- CG14100 (uncharacterized protein)
- Eip63E (Ecdysone-induced protein 63E)
- stau (staufen)
- CG5757 (uncharacterized protein)
- CG5098 (uncharacterized protein)
- Galphai (G protein alpha subunit i)
- Spn55B (Serpin 55B)
- sgll (sugarlethal)
- Ufsp1 (UFM1 specific peptidase 1)
- snoRNA:Psi18S-525b (ncRNA)
- Ube3a (Ubiquitin protein ligase E3A)
- Suv3 (Suv3 helicase)
- lncRNA:CR44868 (long non-coding RNA:CR44868)
- Wbp2 (WW domain binding protein 2)
- Vps24 (Vacuolar protein sorting 24)
- mRpL41 (mitochondrial ribosomal protein L41)
- asRNA:CR43824 (antisense RNA:CR43824)
- B4 (B4)
- CG34125 (uncharacterized protein)
- sqh (spaghetti squash)
- snoRNA:Psi18S-525a (ncRNA)
- lncRNA:CR43130 (long non-coding RNA:CR43130)
- CG7600 (uncharacterized protein)
- CG8079 (uncharacterized protein)
- CG2993 (uncharacterized protein)
